# positive regulation of synaptic plasticity

Organism: Rattus norvegicus
Source: Gene Ontology annotations
Aspect: biological process
Evidence codes: IEA electronic annotation; IMP mutant phenotype; ISO sequence orthology; ISS sequence or structural similarity

A process that increases synaptic plasticity, the ability of synapses to change as circumstances require. They may alter function, such as increasing or decreasing their sensitivity, or they may increase or decrease in actual numbers.

Genes annotated directly (14):
- Adcy8 (adenylate cyclase 8): involved in, ISS; ISO
- Anapc2 (anaphase promoting complex subunit 2): involved in, IEA; ISO
- Cdc20 (cell division cycle 20): involved in, ISS; IEA; ISO
- Cfl1 (cofilin 1): involved in, IMP PMID:25723479
- Cplx2 (complexin 2): involved in, ISS; IEA; ISO
- Dbn1 (drebrin 1): involved in, ISS; ISO
- Ephb2 (Eph receptor B2): involved in, IEA; ISO
- Mecp2 (methyl CpG binding protein 2): involved in, IMP PMID:23015442
- Mmp9 (matrix metallopeptidase 9): involved in, IMP PMID:17493927
- Neurod2 (neuronal differentiation 2): involved in, ISS; ISO
- Ptgs2 (prostaglandin-endoperoxide synthase 2): involved in, IMP PMID:18540883
- Snap25 (synaptosome associated protein 25): acts upstream of or within, ISO
- Ssh1 (slingshot protein phosphatase 1): involved in, IMP PMID:20442266
- Unc13a (unc-13 homolog A): involved in, ISO

Further genes annotated to more specific terms (1):
Map1b

Identifier: GO:0031915
Synonyms: up regulation of synaptic plasticity; up-regulation of synaptic plasticity; upregulation of synaptic plasticity
Parent terms: is a regulation of synaptic plasticity
Child terms with annotated genes: positive regulation of synaptic plasticity by chemical substance (1)
